# dendritic spine organization

Organism: Homo sapiens
Source: Harmonizome dataset GO Biological Process Annotations 2025
Set type: biological process
Association: gene-biological process associations from curated gene annotations
Measurement: association by literature curation

A process that is carried out at the cellular level which results in the assembly, arrangement of constituent parts, or disassembly of a dendritic spine. A dendritic spine is a specialized protrusion from a neuronal dendrite and is involved in synaptic transmission. (Gene Ontology, GO_0097061)

Genes (27):
- ARC (activity regulated cytoskeleton associated protein)
- ARF1 (ARF GTPase 1)
- ARHGEF7 (Rho guanine nucleotide exchange factor 7)
- CDC42 (cell division cycle 42)
- CHRFAM7A (CHRNA7 (exons 5-10) and FAM7A (exons A-E) fusion)
- CTNND2 (catenin delta 2)
- DIP2A (DIP2 acetate--CoA ligase A)
- DOCK10 (dedicator of cytokinesis 10)
- EPHB1 (EPH receptor B1)
- EPHB2 (EPH receptor B2)
- EPHB3 (EPH receptor B3)
- FYN (FYN proto-oncogene, Src family tyrosine kinase)
- IGF1R (insulin like growth factor 1 receptor)
- INSR (insulin receptor)
- ITGA3 (integrin subunit alpha 3)
- LGMN (legumain)
- LLGL1 (LLGL scribble cell polarity complex component 1)
- MTMR2 (myotubularin related protein 2)
- PICK1 (protein interacting with PRKCA 1)
- PRNP (prion protein (Kanno blood group))
- PTEN (phosphatase and tensin homolog)
- SHANK1 (SH3 and multiple ankyrin repeat domains 1)
- SHANK3 (SH3 and multiple ankyrin repeat domains 3)
- TREM2 (triggering receptor expressed on myeloid cells 2)
- WASL (WASP like actin nucleation promoting factor)
- WNT7A (Wnt family member 7A)
- ZNF365 (zinc finger protein 365)

Link: http://amigo.geneontology.org/amigo/term/GO:0097061
